Organism: Homo sapiens
Source: DisGeNET, all sources
Class: Anatomical Abnormality

Score 0.1 to 0.3 (9):
FLNC IGHMBP2 LMNA MYH7 AAAS MATR3 GMPPA KLHL9 TRAPPC11

Disease: Abnormality of the calf musculature
UMLS: C4021779
